GO term: ERBB signaling pathway
Species: Xenopus laevis
Database: Gene Ontology annotations
Description: The series of molecular signals initiated by binding of a ligand to a member of the ERBB family of receptor tyrosine kinases on the surface of a cell, and ending with the regulation of a downstream cellular process, e.g. transcription.
Identifier: GO:0038127
Synonyms: EGF receptor family signaling pathway; ErbB signaling; ERBB signalling pathway
Parent terms: is a cell surface receptor protein tyrosine kinase signaling pathway
Child terms with annotated genes: epidermal growth factor receptor signaling pathway (6)
Aspect: biological process
Evidence codes: IEA electronic annotation

Genes annotated directly: acts upstream of or within, IEA (6):
erbb2.S egfr.S erbb2.L erbb4.S erbb4.L egfr.L

Further genes annotated to more specific terms (6):
ereg.S sack1a.L btc.L garem1.S btc.S ereg.L
